MP_POLYPLOIDY
Mus musculus, MSigDB 2026.2.Mm, Mammalian Phenotype Ontology

more than two chromosome sets are present

Exact source: MP:0004025

Members (26):
- Fan1 (FANCD2/FANCI-associated nuclease 1)
- Mad2l1bp (MAD2L1 binding protein)
- Trp53 (transformation related protein 53)
- Ptpn11 (protein tyrosine phosphatase, non-receptor type 11)
- Trim24 (tripartite motif-containing 24)
- Mcm8 (minichromosome maintenance 8 homologous recombination repair factor)
- Chek2 (checkpoint kinase 2)
- Lats2 (large tumor suppressor 2)
- Cep63 (centrosomal protein 63)
- Tpx2 (TPX2, microtubule-associated)
- Nek7 (NIMA (never in mitosis gene a)-related expressed kinase 7)
- Klf14 (Kruppel-like transcription factor 14)
- Mcm9 (minichromosome maintenance 9 homologous recombination repair factor)
- Ccp110 (centriolar coiled coil protein 110)
- H3f3b (H3.3 histone B)
- Ercc1 (excision repair cross-complementing rodent repair deficiency, complementation group 1)
- Trp73 (transformation related protein 73)
- Btrc (beta-transducin repeat containing protein)
- Pelo (pelota mRNA surveillance and ribosome rescue factor)
- Plk3 (polo like kinase 3)
- Gata1 (GATA binding protein 1)
- Ercc6l (excision repair cross-complementing rodent repair deficiency complementation group 6 like)
- Aurkb (aurora kinase B)
- Fancf (Fanconi anemia, complementation group F)
- Sgo1 (shugoshin 1)
- Anp32b (acidic nuclear phosphoprotein 32 family member B)
